Gene set: Deafness hypogonadism syndrome
Species: Homo sapiens
Database: Enrichr library Rare Diseases GeneRIF Gene Lists
Set type: genes associated with a disease
Resource: https://www.ncbi.nlm.nih.gov/gene/about-generif

Genes (10):
CHD8, FGFR1, FGF8, ANOS1, POLD1, HUWE1, SLC29A3, SOX10, DCAF17, CHD7
